CXXC4 (Homo sapiens): relations recorded in MSigDB transcription factor motif sets

CXXC4 has its expression controlled by FOXO4; LEF1; POU2F1; REPIN1; SPZ1; STAT1; STAT2; STAT4; STAT5A; TP53; VDR.